# cortical cytoskeleton organization

Organism: Caenorhabditis elegans
Source: Gene Ontology annotations
Aspect: biological process
Evidence codes: IBA biological aspect of ancestor; IMP mutant phenotype

A process that is carried out at the cellular level which results in the assembly, arrangement of constituent parts, or disassembly of cytoskeletal structures in the cell cortex, i.e. just beneath the plasma membrane.

Genes annotated directly (1):
- ani-1 (Anillin-like protein 1): involved in, IMP PMID:15930113

Genes annotated directly: involved in, IBA (4):
Y71H2AM.12 ced-10 rac-2 rsa-1

Further genes annotated to more specific terms (27):
- ani-2 (Anillin-like protein 2)
- pph-6 (Serine/threonine-protein phosphatase 6 catalytic subunit)
- rtkn-1 (PH domain-containing protein)
- chc-1 (putative clathrin heavy chain 1)
- rho-1 (Ras-like GTP-binding protein rhoA)
- ani-3 (Anillin-like protein 3)
- egg-3 (Protein tyrosine phosphatase-like protein egg-3)
- gex-3 (Membrane-associated protein gex-3)
- hmp-2 (Armadillo/beta-catenin-like repeat protein;Beta-catenin-like protein hmp-2)
- egg-5 (Inactive protein-tyrosine phosphatase egg-5)
- act-4 (Actin;Actin-4)
- unc-15 (Paramyosin)
- hmr-1 (Cadherin-related hmr-1)
- hmp-1 (Alpha-catenin-like protein hmp-1;Vinculin)
- evl-20 (ADP-ribosylation factor-like protein 2)
- arx-4 (putative actin-related protein 2/3 complex subunit 2)
- act-2 (Actin-2)
- saps-1 (Serine/threonine-protein phosphatase 6 regulatory subunit)
- egg-4 (Inactive protein-tyrosine phosphatase egg-4)
- act-1 (Actin-1)
- rga-3 (Rho-GAP domain-containing protein)
- act-3 (Actin-3)
- arx-3 (Actin-related protein 2/3 complex subunit)
- let-502 (Rho-associated protein kinase let-502)
- arx-1 (Actin-related protein 3)
- pes-7 (Calponin-homology (CH) domain-containing protein)
- lgl-1 (Lethal giant larvae homologue 2 domain-containing protein)

Identifier: GO:0030865
Synonyms: cortical cytoskeleton organisation
Parent terms: is a cytoskeleton organization
Child terms with annotated genes: cortical actin cytoskeleton organization (27); cortical microtubule organization (1)
